Gene list: PPM1B
Species: Homo sapiens
Database: Enrichr library BioPlex 2017
Set type: proteins that physically interact with the named protein or belong to its complex
Resource: http://bioplex.hms.harvard.edu/

Genes (12):
BPGM C1orf87 CERKL FEZ2 HEATR5A HIP1R MINDY2 NR1I3 PAXX PPM1A PVR THUMPD3
